tRNA methylation
Dictyostelium discoideum, Gene Ontology annotations

The posttranscriptional addition of methyl groups to specific residues in a tRNA molecule.

Identifier: GO:0030488
Parent terms: is a RNA methylation; is a tRNA modification
Child terms with annotated genes: tRNA nucleoside ribose methylation (5); tRNA N1-guanine methylation (3); tRNA C5-cytosine methylation (1); mitochondrial tRNA methylation (1); tRNA (guanine-N7)-methylation (3)
Aspect: biological process
Evidence codes: IBA biological aspect of ancestor; IDA direct assay; IEA electronic annotation

Genes annotated directly (2):
- DDB_G0269348 (hypothetical protein): involved in, IBA; IEA
- dnmA (DNA -methyltransferase): involved in, IDA PMID:26424849

Genes annotated directly: involved in, IBA (5):
- DDB_G0268718 (hypothetical protein)
- DDB_G0292448 (hypothetical protein)
- DDB_G0293380 (hypothetical protein)
- gtpbp3 (GTP-binding protein 3)
- mettl1 (tRNA -methyltransferase)

Genes annotated directly: involved in, IEA (8):
DDB_G0288255, DDB_G0271370, DDB_G0273135, DDB_G0273625, DDB_G0295715, fsjA, trmt6, trmt5

Genes annotated directly: involved in, IEA; IBA (4):
- DG2033 (tRNA/rRNA methyltransferase SpoU family protein)
- DDB_G0293682 (hypothetical protein)
- trmt61 (tRNA (adenine-N(1)-)-methyltransferase catalytic subunit)
- DDB_G0285499 (hypothetical protein)

Further genes annotated to more specific terms (4):
- DDB_G0273027 (hypothetical protein)
- DDB_G0274073 (hypothetical protein)
- DDB_G0275399 (hypothetical protein)
- wdr4 (WD40 repeat-containing protein)
